# maternal placenta development

Organism: Rattus norvegicus
Source: Gene Ontology annotations
Aspect: biological process
Evidence codes: IEA electronic annotation; IEP expression pattern; IMP mutant phenotype; ISO sequence orthology

Maternally driven process whose specific outcome is the progression of the placenta over time, from its formation to the mature structure. The placenta is an organ of metabolic interchange between fetus and mother, partly of embryonic origin and partly of maternal origin.

Genes annotated directly (6):
- Cd36 (CD36 molecule): involved in, IEP PMID:24391823
- Prnp (prion protein): involved in, IMP PMID:37819170
- Cd36l1 (CD36 molecule like 1): involved in, IEP PMID:24391823
- LOC134486712 (platelet glycoprotein 4-like): involved in, IEP PMID:24391823
- Stox2 (storkhead box 2): involved in, IEA; ISO
- Tmed2 (transmembrane p24 trafficking protein 2): involved in, ISO

Genes annotated directly: acts upstream of or within, ISO (10):
- Rxrb (retinoid X receptor beta)
- Akt1 (AKT serine/threonine kinase 1)
- Prdx3 (peroxiredoxin 3)
- Nodal (nodal growth differentiation factor)
- Prdm1 (PR/SET domain 1)
- Dazap1 (DAZ associated protein 1)
- Rxra (retinoid X receptor alpha)
- Ldoc1 (LDOC1, regulator of NFKB signaling)
- Nr2f2 (nuclear receptor subfamily 2, group F, member 2)
- Bmpr2 (bone morphogenetic protein receptor type 2)

Further genes annotated to more specific terms (38):
Pla2g4a, Ptn, Stc2, Dedd, Mapk1, Parp2, Vim, Tcf23, Cited2, Epor, Parp1, Ptgis, Ptgs2, Esr1, Ndrg3, Mapk3, Gja1, Gjb2, Kiss1, Junb, Lif, Ctsb, Ppard, Dcaf13, Ash1l,
Bsg, Ghrl, Ndp, Serpine1, Stc1, Men1, Il11ra1, Vdr, Sfrp4, Tppp3, Ghsr, Ctsl, Cdh1

Identifier: GO:0001893
Parent terms: is a developmental process involved in reproduction; is a maternal process involved in female pregnancy; is a animal gross anatomical part developmental process; part of placenta development
Child terms with annotated genes: decidualization (38)
